Heyl (hairy/enhancer-of-split related with YRPW motif-like)
Mus musculus, DoRothEA, low-confidence levels D and E

Confidence scale: A (highest, curated) to E (lowest, predicted from motifs or co-expression)

Confidence E, negative mode of regulation (1):
Ar

Confidence E, positive mode of regulation (426):
2510009E07Rik A2m Abl1 Ackr3 Acot10 Acot9 Acta2 Actn4 Acvrl1 Adamts1 Adamts15 Adamts2 Adamts4 Adamts9 Adamtsl2 Adarb1 Adcy3 Adcy5 Adgra2 Adra1b Adra2a Adra2c Aebp1 Afap1 Aif1l
Akap12 Amigo2 Angpt4 Angptl2 Ano1 Antxr1 Anxa5 Aoc3 Apbb2 Apold1 Arhgef15 Arhgef17 Arhgef40 Asap2 Atp10a Atp8b2 Axl Bcam Bgn Bmp6 Brsk2 Btbd19 C1qtnf1 C1s1 C1s2
Cacna1a Cacna1c Cald1 Calhm2 Camk1 Cap1 Caskin2 Casq2 Cavin1 Cavin3 Ccdc3 Ccn1 Ccn2 Ccn3 Ccn4 Cd248 Cd93 Cdc42ep2 Cdh11 Cdh5 Cdr2l Chst3 Chsy1 Clip3 Cmklr1
Cnn1 Cnot12 Col16a1 Col18a1 Col1a2 Col3a1 Col4a1 Col4a2 Col5a1 Col5a2 Col5a3 Col6a1 Col6a2 Col6a3 Coro2b Crip2 Crispld2 Crlf1 Csdc2 Cspg4 Csrp1 Csrp2 Cx3cl1 Cyb5r3 Cyth3
Dbn1 Dcun1d3 Dennd2a Dgkg Dkk3 Dnajb5 Dpysl3 Dsel Dysf Ebf1 Ebf2 Ece1 Ednrb Efhd1 Efs Egflam Ehd2 Eln Emilin1 Eml1 Emp1 Enc1 Eng Enpep Enpp4
Epas1 Epha3 Erg Esam F3 Fads3 Fam107a Fam163b Fblim1 Fbln1 Fbln2 Fbln5 Fbn1 Fgd5 Fgf18 Fgfr1 Fhl1 Fhl5 Fkbp10 Flna Fmnl3 Fmod Fn1 Foxc1 Foxc2
Foxf1 Foxs1 Fstl1 Fstl3 Fzd10 Gas7 Gata2 Gata6 Gdf10 Gfpt2 Ggt5 Gja4 Gja5 Glipr2 Glis2 Gmpr Gnai2 Gpc1 Gpc3 Gpr161 Gpr176 Gpr20 Gpr4 Gprc5c Gpx3
Gsn Gucy1a1 Gucy1b1 Hey2 Hic1 Hr Hsd11b1 Hyal2 Id3 Id4 Igfbp5 Igfbp6 Igfbp7 Inmt Inpp5a Irag1 Itga11 Itga3 Itga8 Itga9 Itgbl1 Itih3 Itih5 Itm2c Jag1
Jph2 Kcnab1 Kcne4 Kcnip1 Kcnk3 Kcnmb1 Kctd10 Kctd15 Kirrel1 Klf13 Klf9 Klhl26 Lama2 Lama4 Lamc1 Lamc3 Lats2 Lbh Lgr6 Lims2 Lingo1 Lmcd1 Lmod1 Loxl1 Loxl3
Lpar1 Lrrc10b Lrrc32 Lrrc71 Ltbp1 Lzts1 Mageh1 Mamdc2 Mamld1 Map1b Map2 Marveld1 Mcam Medag Mef2d Meis3 Mfap5 Mfge8 Mgp Mical2 Mllt11 Mmp14 Mmp19 Mmp2 Mmrn1
Mmrn2 Mn1 Mrc2 Mrgprf Msrb3 Msx1 Myadm Myl6 Myl9 Myo1c Myo7b Nap1l3 Ncald Ncs1 Nes Neurl1b Nexn Ngf Ngfr Nid1 Notch3 Npnt Nr4a3 Nrgn Nrsn2
Nt5dc2 Ntrk2 Ntrk3 Nxpe3 Or51e2 Osbpl5 Palld Palmd Pamr1 Parm1 Parva Pde3a Pdgfa Pdgfrb Pdlim3 Pdlim4 Pdlim7 Pear1 Pgf Phldb1 Pkdcc Plac9 Plekhg2 Plekho2 Pln
Plpp1 Plxna2 Plxnb3 Plxnd1 Pmepa1 Pmp22 Pnma1 Podxl Polr1d Ppp1r14a Praf2 Prdm16 Prelp Prex2 Procr Prss23 Ptgir Ptp4a3 Ptpn9 Ptprb Pxdc1 Pxdn Rara Rasd1 Rasip1
Rasl12 Rassf2 Rbm24 Rbpms2 Rem1 Rhbdf1 Rhob Rhoc Ripor1 Rnf152 Rtl8a Rtl8b Rtl8c S1pr1 S1pr2 S1pr3 Scn7a Sdc3 Sec24d Selenon Septin11 Septin8 Serpine1 Serpinf1 Sgca
Sh2b3 Sh3bp4 Sh3bp5 Sh3pxd2b Shisa3 Ski Slc45a1 Slc6a17 Slc6a6 Slc7a2 Slco2a1 Slit3 Slitrk2 Smad6 Smim3 Snai1 Sncg Sod3 Sort1 Sparc Sparcl1 Speg Spon1 Spry4 Srf
Srgn Srl Srpx Srpx2 Sstr2 Susd2 Susd5 Syde1 Sync Synpo Sypl2 Syt11 Tacc1 Tagln Tagln2 Tamalin Tbc1d1 Tbc1d2b Tbx2 Tbxa2r Tead4 Tgfb1i1 Tgfb2 Tgfbi Tgm2
Thbd Timp3 Timp4 Tinagl1 Tm6sf1 Tmem119 Tmem88 Tpm1 Tpm2 Tpm4 Trabd2b Tram2 Treh Trp53i11 Tshz3 Tsku Tspan18 Unc5b Unc5c Usp2 Vasn Vasp Vim Wfdc1 Zfp423
Zyx
